Hepatitis C virus (isolate Th580): curated Gene Ontology annotations
Source: UniProt-GOA
Evidence codes: ISS sequence or structural similarity

host cell cytoplasm (cellular component, GO:0030430)
- O92529 (Genome polyprotein): located in, ISS

host cell endoplasmic reticulum membrane (cellular component, GO:0044167)
- O92529: located in, ISS

host cell lipid droplet (cellular component, GO:0044186)
- O92529: located in, ISS

host cell mitochondrial membrane (cellular component, GO:0044191)
- O92529: located in, ISS

host cell mitochondrion (cellular component, GO:0033650)
- O92529: located in, ISS

host cell nucleus (cellular component, GO:0042025)
- O92529: located in, ISS

host cell plasma membrane (cellular component, GO:0020002)
- O92529: located in, ISS

ATP hydrolysis activity (molecular function, GO:0016887)
- O92529: enables, ISS

ribonucleoside triphosphate phosphatase activity (molecular function, GO:0017111)
- O92529: enables, ISS
